Organism: Homo sapiens
Source: miEAA, miRPathDB GO Cellular component mature

microRNAs (1):
- hsa-miR-3146

microRNA set: proton-transporting ATP synthase complex
